Organism: Homo sapiens
Source: Harmonizome dataset Pathway Commons Protein-Protein Interactions
Set type: interacting protein
Association: protein-protein associations from low-throughput or high-throughput protein-protein interaction data
Measurement: association by data aggregation

Genes (723):
THOC2, CSE1L, SF3B4, ATP5F1A, MYO18A, HSP90AB1, RHOC, AGRN, HSPA1B, TPM3, PFKP, SACK1H, DLD, CAMK2G, TUBA1B, DAPK3, SCAF1, ARG1, SNRNP40, DHX15, ALDOA, HNRNPA3, XRN2, UBB, MVP,
KRT15, RPSA, DDX21, DARS1, ITPR3, PPIA, AHSG, KRT1, RPL27A, MYO3B, TACSTD2, KLB, HSPA8, SRP9, FAM120A, CCT6A, ABLIM1, TUBB, UGDH, PRKCD, RPLP0, NUCLEOLIN, LIMA1, DCD, RPS18,
MDN1, BASP1, PUF60, ATP2A2, QARS, TAGLN2, FUS, EEF1A1, SF3B2, GSTP1, RPLP2, RPS24, KRT17, FBXO22, PDCD6, PFN1, GSK3B, FN1, SNRPB2, RPN2, STK4, RPS6KA4, RPS4X, TPM2, CAPZB,
MLEC, CYCS, RPS25, PSMC1, HNRNPR, IGLC1, MARK1, AP2S1, THRAP3, NUAK1, KLK3, HACD3, GMFB, PSMC5, SQSTM1, PHB1, HDAC1, LTBP4, TRIM28, HSPA5, MYH14, PRKACA, LARP4B, SF3B3, HNRNPK,
KRT4, SERPIND1, RPL23, RCC2, SQOR, SMU1, KRT73, RUVBL1, MRE11, DYNC1LI1, PTK2B, NOP2, CDC5L, ILF2, VIM, SMC2, RTN4, PGAM1, RPS19, SGPL1, RPN1, SLC25A12, AZI2, STK10, H2AC19,
SFN, HMGB1, RUVBL2, CKAP4, PHB2, COPA, H3C2, ACTN1, VCP, TMED2, HSP90AA1, RPS2, PTBP1, CAMK2D, HNRNPDL, GLUD2, EIF3E, TNK1, EZR, OAT, CAD, FER, SETDB2, UQCRC1, SNRPE,
RPS6, HNRNPF, PTPN1, PTPN11, KARS1, GLS, SMC4, RPS27, PIGK, HDAC6, ADRA1B, RANGAP1, IGHG1, RPS29, PCBP1, EWSR1, S100A8, TUBA4A, EIF3D, TMED9, HSPA9, KRT78, COLGALT1, CHLSN, PPL,
ACOX1, ANXA2, HSD17B4, RAB14, AP2A1, ACTG2, ATP5F1B, RRBP1, HSPA1L, FLNB, EGFR, YBEY, CTNNB1, ITGB4, SERPINB12, IKBKE, LDHB, PNMA2, EEF1D, PLEC, YWHAG, SNRPD2, TUFM, MAPK8, RARS1,
CORO1C, CLTC, ERO1A, MYH9, SYNPO, ANXA1, PPP1R12A, CP, APOC1, H2BC9, PKN2, STK33, MYL6, RPS15A, ANXA6, AP3S1, FGA, BCAP31, SIK3, PRKAB2, TTN, RPS5, HK1, TIMM9, COPE,
PAPPA, RAB2A, EIF3G, SRP14, KPNB1, AHNAK, DLAT, PGK1, SHC1, GCN1, MARCKS, RPL5, LYZ, MYL12A, ARPC1A, DNAJC10, PRKAA2, DYNC1LI2, COPB2, RPL23A, RPS28, PDLIM7, SF3B1, NACA, PRPF8,
RPL10, CD59, YWHAZ, AOAH, FLNA, ITGB1, DYNC1I2, PSMC6, CS, MDH2, PSMC2, CBLB, S100A6, MSH6, PRKCA, S100A2, RPL31, TGM3, ACADVL, CANX, GEMIN5, GRWD1, EIF3F, LARP1, MATR3,
DDB1, WDR1, RPLP1, PPIB, MYDGF, LARS1, RPS9, RPL37A, CDK3, COG7, PSMA7, FLG2, ACACA, VAPA, PSMC3, SLC48A1, MYBBP1A, CLIC1, RPS6KA1, PSMA4, ACTG1, ATP2A3, EPPK1, ARF4, SPECC1L,
ACTR3, STRAP, TFAP2A, GOLGB1, HTRA1, TAOK2, EFTUD2, CTTN, DYNLL1, RPS6KA6, MAP3K11, PRPF19, P4HB, KDM1A, KRT5, KRT80, EEF1G, ELAVL1, UTRN, KRT13, TPM1, YWHAQ, ZNF326, DDX5, UACA,
COL8A1, HSPB1, HNRNPL, SFXN1, PPP1R9B, RPL26, CAT, H4C6, EIF3I, TPR, CSNK2A1, KRT18, SLC25A13, RAB11A, IGLL1, PRKAG1, CBR1, CAPRIN1, UBC, PRDX1, HNRNPC, RBBP7, APOA1, PPIF, HEBP1,
ALB, PPP6R3, HNRNPH1, DNAJC13, PSMD2, SPECC1, SF3A1, HNRNPA1, HSPE1, EEA1, ERLIN2, ARPC5, PKM, GRB2, PRPF4, PDIA4, PHGDH, CORO1B, CCT5, DDX20, RPS10, DUT, UPF1, GTF2I, TBK1,
RPL14, RFX7, XPO1, DSG1, SMARCA4, PRMT5, TNK2, PSMD12, AIMP2, SSBP1, EIF3A, LMNA, PPP1CB, RTKN2, FLII, PRDX5, FASN, GSN, UBA52, YBX1, SLC2A1, LUZP1, PDPK1, HTATSF1, LMO7,
HNRNPM, ACTC1, PKN1, HNRNPUL1, RPL27, ARPC4, RPL13, SAFB2, RPS12, RPL30, TNIK, RPS13, DHX9, EIF5A, ARMC2, SNRNP200, ACTL6A, EEF2, CFL1, MAP1B, TPM4, ASAH1, VAV2, FUBP1, DDR1,
PABPC4, APMAP, TMX1, PRPF6, DDX6, TGM4, ARF1, EIF4A3, HNRNPA2B1, GPRC5A, SNRPD3, PRKAG2, SNRPA1, VAV3, EXOSC10, H1-1, CALM1, GYS1, LAPTM5, KRT19, IMPDH2, RPL15, EIF4A1, ARPC2, SLC3A2,
CCT2, KRT6A, VDAC3, XRCC6, OR8D2, CAP1, RAI14, RPS21, HBA2, DNAJA2, PLS3, HNRNPUL2, PSMB4, CD44, CTNND1, ALYREF, RPL18, PRKCSH, PSMD3, DES, RPL21, APOB, RPL7A, PSMD11, RBMX,
NAP1L1, RPL10A, IGKC, TTR, PRKAA1, GSK3A, VDAC2, SHMT2, MYO1C, KRT77, CHMP2A, DYNC1H1, TFRC, LGALS3BP, ICAM4, BMP2K, TFG, BCLAF1, CALR, COG3, TMED10, RPS20, CAMK1D, HADHB, SPTAN1,
PSMC4, KRT6B, RPS16, RPL6, MPRIP, CCT4, ACTR2, AP2B1, ABLIM3, RPS14, NSUN2, PSMA2, TPI1, ITGA2, NUMA1, NQO2, KTN1, RAB2B, DIDO1, PSMA6, PSMB1, RPS8, AURKA, NONO, TBKBP1,
SPR, PCMT1, PIM1, SAA4, CTR9, RPS3A, RPL8, ATF2, VDAC1, DSP, ELN, EIF3B, EIF3C, HNRNPD, RPL17, AP2M1, KRT16, SLC25A3, SYNCRIP, SRPK1, RPL7, MAPK14, EIF4G1, PSMD4, TMOD3,
STAU1, LDHA, RPL12, GSTM1, DBN1, CDH12, SPTBN1, S100A10, RAD50, GOLGA2, KRT10, TXNDC5, RPL36, PDHB, RPL11, RANBP2, HRNR, RPL3, JUP, EPRS1, SLC6A9, TCP1, MYO1B, ATP1A1, SERBP1,
RPS6KA3, GRPEL1, SRSF10, HSP90B1, PRMT1, PABPC1, SYK, STIP1, MYH10, TANK, CAVIN1, SVIL, RPS7, ARPC3, ILF3, SIK2, ACTN4, IARS1, MYO1A, RAN, ATF7IP, PRDX3, HNRNPU, KRT14, PDIA3,
SERPINH1, MTREX, PSMD1, S100A9, TUBA1C, CLU, ERP29, RPL4, AAK1, NAT10, TP53BP1, RACGAP1, HADHA, IGF2BP1, DSC1, RPS3, ANXA5, YWHAE, CALCOCO2, KRT8, AURKB, PCNA, PRKAB1, TNS3, EIF3H,
YWHAB, PPP3CA, POLR1C, ECPAS, SLC25A4, RPL35A, MARK3, DDX39B, GNL3, SCIN, GSTM3, HSPA4, AHCY, GNB2, POLR1A, IDS, CYC1, TUBB4B, LAMB2, CFL2, LRRFIP2, ATP5PO, GEMIN4, HSPH1, SOS1,
FGFR1, MARK4, GANAB, TNPO1, CCT3, CCNT1, IQGAP1, GAPDH, MARS1, SMARCA5, IMMT, KRT9, ACOT8, ATAD3A, ENO1, NUP214, S100A11, RPL22, MET, ARFGEF2, ALDH3A2, STK3, BSG, HNRNPH2, RAB7A,
RPL13A, CCM2L, RPL18A, RPS11, RACK1, KRT27, MELK, GAK, SUB1, DDOST, COPB1, DLST, FH, IPO7, HNRNPAB, SFPQ, MYO6, ANXA3, LUC7L2, KRT2, PSMD13, FSCN1, QTRT2, PRKDC, RPL24,
IGF2BP3, RPS23, AIMP1, CALU, CCT7, CAMKK2, RPL19, RPS26, ANP32A, ABCD3, MARK2, ULK3, DST, PAWR, NME2P1, NEXN, UQCRC2, EIF3L, NPM1, HSPD1, TUBB3, SURF4, NIP7

Gene list: KRT7
keratin 7, type II. The protein encoded by this gene is a member of the keratin gene family. The type II cytokeratins consist of basic or neutral proteins which are arranged in pairs of heterotypic keratin chains coexpressed during differentiation of simple and stratified epithelial tissues. This type II cytokeratin is specifically expressed in the simple epithelia lining the cavities of the internal organs and in the gland ducts and blood vessels. The genes encoding the type II cytokeratins are clustered in a region of chromosome 12q12-q13. Alternative splicing may result in several transcript variants; however, not all variants have been fully described. [provided by RefSeq, Jul 2008] (NCBI Entrez Gene Database, 3855)
Link: http://www.ncbi.nlm.nih.gov/gene/3855
